Drosophila yakuba: curated Gene Ontology annotations (part 2 of 2)
Source: UniProt-GOA
Evidence codes: IC inferred by curator; IGI genetic interaction; IMP mutant phenotype; ISS sequence or structural similarity; ND no data

spermatogenesis (biological process, GO:0007283)
- mael: involved in, ISS
- wuho: involved in, ISS

synaptic vesicle endocytosis (biological process, GO:0048488)
- flower: involved in, ISS

tRNA splicing, via endonucleolytic cleavage and ligation (biological process, GO:0006388)
- cbc (Protein CLP1 homolog): involved in, ISS

tRNA thio-modification (biological process, GO:0034227)
- GE22576 (Cytoplasmic tRNA 2-thiolation protein 1): involved in, ISS
- GE12647 (Cytoplasmic tRNA 2-thiolation protein 2): involved in, ISS

tRNA wobble uridine modification (biological process, GO:0002098)
- GE22576: involved in, ISS
- GE12647: involved in, ISS

telomere capping (biological process, GO:0016233)
- cav (Telomere-binding protein cav): involved in, ISS

trehalose transport (biological process, GO:0015771)
- Tret1 (Facilitated trehalose transporter Tret1): involved in, ISS

vitelline membrane formation involved in chorion-containing eggshell formation (biological process, GO:0007305)
- Vm32E (Vitelline membrane protein Vm32E): involved in, ISS

vitellogenesis (biological process, GO:0007296)
- chico: involved in, ISS

Golgi membrane (cellular component, GO:0000139)
- wls: located in, ISS

NMDA selective glutamate receptor complex (cellular component, GO:0017146)
- Nmdar1: part of, ISS

Ndc80 complex (cellular component, GO:0031262)
- Spc25: part of, ISS; part of, ISS PMID:17333235

P granule (cellular component, GO:0043186)
- mael: located in, ISS

PR-DUB complex (cellular component, GO:0035517)
- caly: part of, ISS

PeBoW complex (cellular component, GO:0070545)
- GE13328: part of, ISS

SAGA complex (cellular component, GO:0000124)
- Sgf11: part of, ISS
- e(y)2: part of, ISS

SMC loading complex (cellular component, GO:0032116)
- GE24275: part of, ISS
- Dyak\GE18632: part of, ISS

autosome (cellular component, GO:0030849)
- tef: located in, ISS

axoneme (cellular component, GO:0005930)
- dtr: located in, ISS

cellular_component (cellular component, GO:0005575)
- RpL17: is active in, ND
- GE15286: is active in, ND
- GE18198: is active in, ND
- cue (Protein cueball): is active in, ND
- cbx: is active in, ND
- GE15417: is active in, ND
- WDY: is active in, ND
- GE17491: is active in, ND
- RpS14a: is active in, ND
- GE14456: is active in, ND
- GE24201: is active in, ND
- RpS11: is active in, ND
- clu: is active in, ND
- GE13821: is active in, ND
- RpL38: is active in, ND
- GE13669: is active in, ND
- GE17493: is active in, ND

centrosome (cellular component, GO:0005813)
- spas: located in, ISS

chromatin (cellular component, GO:0000785)
- GE24275: located in, ISS
- caly: located in, ISS

chromosome (cellular component, GO:0005694)
- mtrm: located in, ISS
- Mat89Ba: located in, ISS

condensed nuclear chromosome (cellular component, GO:0000794)
- Mat89Ba: located in, ISS

cytoplasm (cellular component, GO:0005737)
- hh: located in, ISS
- mael: located in, ISS
- smg: located in, ISS
- PrBP (Probable cGMP 3',5'-cyclic phosphodiesterase subunit delta): located in, ISS
- wuho: located in, ISS
- Jupiter: located in, ISS
- RpS21: located in, ISS
- chico: located in, ISS
- RpS9: located in, ISS
- foxo: located in, ISS
- IntS3 (Integrator complex subunit 3 homolog): located in, ISS
- GE24946 (Diacylglycerol kinase eta): located in, ISS
- Art4: located in, ISS
- cact: located in, ISS PMID:12930753
- king-tubby (Protein king tubby): located in, ISS
- asun: located in, ISS

cytoplasmic microtubule (cellular component, GO:0005881)
- Tctp (Translationally-controlled tumor protein homolog): located in, ISS (existence overlaps mitotic cell cycle)

cytosol (cellular component, GO:0005829)
- GE22576: located in, ISS
- Uba4: located in, ISS
- Jupiter: located in, ISS
- GE12647: located in, ISS
- Mocs2B: located in, ISS
- Mocs2A: located in, ISS
- Nubp1: located in, ISS

endoplasmic reticulum membrane (cellular component, GO:0005789)
- wls: located in, ISS
- Ddrgk1 (DDRGK domain-containing protein 1): located in, ISS
- sws: located in, ISS; is active in, ISS

endosome (cellular component, GO:0005768)
- hook: located in, ISS
- flower: located in, ISS

endosome membrane (cellular component, GO:0010008)
- wls: located in, ISS

eukaryotic translation initiation factor 3 complex (cellular component, GO:0005852)
- eIF3b: part of, ISS
- eIF3a: part of, ISS
- eIF3d2: part of, ISS
- eIF3d1: part of, ISS

extracellular region (cellular component, GO:0005576)
- Manf (Mesencephalic astrocyte-derived neurotrophic factor homolog): located in, ISS
- Dsk: located in, ISS
- CecA2 (Cecropin-A2): located in, ISS PMID:2390977
- TotB: located in, ISS
- TotE: located in, ISS
- Vm32E: located in, ISS
- Dyak\GE28655: located in, ISS
- TotZ: located in, ISS
- TotM: located in, ISS
- TotA: located in, ISS
- Anp: located in, ISS PMID:1899226

female germ cell nucleus (cellular component, GO:0001674)
- wuho: located in, ISS

intracellular membrane-bounded organelle (cellular component, GO:0043231)
- chico: located in, ISS

lysosome (cellular component, GO:0005764)
- GE19290: located in, ISS

male germ cell nucleus (cellular component, GO:0001673)
- wuho: located in, ISS

membrane (cellular component, GO:0016020)
- Ras85D (Ras-like protein 1): located in, ISS
- Pde6: located in, ISS
- GE13868: located in, ISS
- iHog: located in, ISS

membrane raft (cellular component, GO:0045121)
- qvr: located in, ISS

microtubule associated complex (cellular component, GO:0005875)
- Jupiter: part of, ISS

mitochondrial inner membrane (cellular component, GO:0005743)
- mt:CoIII (Cytochrome c oxidase subunit 3): located in, ISS
- mt:CoII (Cytochrome c oxidase subunit 2): located in, ISS
- mt:Cyt-b (Cytochrome b): located in, ISS
- mt:CoI (Cytochrome c oxidase subunit 1): located in, ISS

mitochondrial intermembrane space (cellular component, GO:0005758)
- HtrA2 (Serine protease HTRA2, mitochondrial): located in, ISS

mitochondrial membrane (cellular component, GO:0031966)
- HtrA2: located in, ISS

mitochondrial nucleoid (cellular component, GO:0042645)
- Dyak\GE10270: located in, ISS

mitochondrial outer membrane (cellular component, GO:0005741)
- Pgam5 (Serine/threonine-protein phosphatase Pgam5, mitochondrial): located in, ISS

mitochondrion (cellular component, GO:0005739)
- GE21507: located in, ISS
- GE23226: located in, ISS

molybdopterin synthase complex (cellular component, GO:1990140)
- Mocs2B: part of, ISS
- Mocs2A: part of, ISS

muscle myosin complex (cellular component, GO:0005859)
- Mlc1 (Myosin alkali light chain 1): part of, ISS PMID:3106119

neuromuscular junction (cellular component, GO:0031594)
- Fsn: located in, ISS
- wls: located in, ISS

nuclear microtubule (cellular component, GO:0005880)
- awd (Nucleoside diphosphate kinase): located in, ISS

nuclear pore (cellular component, GO:0005643)
- e(y)2: part of, ISS

nucleolus (cellular component, GO:0005730)
- Usp36: located in, ISS
- GE10391: located in, ISS

nucleoplasm (cellular component, GO:0005654)
- GE24275: located in, ISS
- Eaf: located in, ISS
- Ars2: located in, ISS
- GE10391: located in, ISS

nucleosome (cellular component, GO:0000786)
- His4: part of, ISS PMID:11922104; part of, ISS

nucleus (cellular component, GO:0005634)
- GE24275: located in, ISS
- hh: located in, ISS
- cav: located in, ISS
- mael: located in, ISS
- caly: located in, ISS
- Spc25: located in, ISS
- tef: located in, ISS
- Eaf: located in, ISS
- GE16340: located in, ISS
- PrBP: located in, ISS
- kay: located in, ISS
- osa: located in, ISS
- wuho: located in, ISS
- Jupiter: located in, ISS
- chico: located in, ISS
- ci: located in, ISS
- GE16425: located in, ISS
- mtrm: located in, ISS; located in, ISS PMID:14525923
- foxo: located in, ISS
- IntS3: located in, ISS
- WRNexo: located in, ISS
- ohgt (Protein cereblon): located in, ISS
- Art4: located in, ISS
- king-tubby: located in, ISS
- asun: located in, ISS
- okr: located in, ISS
- lilli: located in, ISS

oligosaccharyltransferase complex (cellular component, GO:0008250)
- GE22313: part of, ISS

perinuclear region of cytoplasm (cellular component, GO:0048471)
- mael: located in, ISS

plasma membrane (cellular component, GO:0005886)
- NAAT1: located in, IC PMID:18718864
- Ras85D: located in, ISS
- hh: located in, ISS
- qvr: located in, ISS
- Pde6: located in, ISS
- Nmdar1: located in, ISS
- Tret1: located in, ISS
- otk: located in, ISS
- wls: located in, ISS
- Snmp1 (Sensory neuron membrane protein 1): located in, ISS

postsynaptic density (cellular component, GO:0014069)
- Nmdar1: located in, ISS

postsynaptic membrane (cellular component, GO:0045211)
- Nmdar1: located in, ISS
- wls: located in, ISS

presynaptic membrane (cellular component, GO:0042734)
- flower: located in, ISS
- wls: located in, ISS

recombination nodule (cellular component, GO:0005713)
- Dyak\GE16279: located in, ISS

ribosome (cellular component, GO:0005840)
- RpS21: located in, ISS

rough endoplasmic reticulum (cellular component, GO:0005791)
- RpS21: located in, ISS

small-subunit processome (cellular component, GO:0032040)
- RpS9: part of, ISS
- Mat89Ba: part of, ISS

sno(s)RNA-containing ribonucleoprotein complex (cellular component, GO:0005732)
- NHP2: part of, ISS

synapse (cellular component, GO:0045202)
- hook: located in, ISS
- Fsn: located in, ISS

synaptic vesicle membrane (cellular component, GO:0030672)
- flower: located in, ISS
- wls: located in, ISS

synaptonemal complex (cellular component, GO:0000795)
- Dyak\GE16279: located in, ISS

tRNA-intron endonuclease complex (cellular component, GO:0000214)
- cbc: part of, ISS

telomere cap complex (cellular component, GO:0000782)
- cav: part of, ISS

2-oxoglutarate-dependent dioxygenase activity (molecular function, GO:0016706)
- GE16340: enables, ISS

3',5'-cyclic-GMP phosphodiesterase activity (molecular function, GO:0047555)
- Pde6: enables, ISS

3'-5' exonuclease activity (molecular function, GO:0008408)
- WRNexo: enables, ISS

5'-3' DNA helicase activity (molecular function, GO:0043139)
- Dyak\GE10270: enables, ISS

AMPylase activity (molecular function, GO:0070733)
- GE13868: enables, ISS

ATP binding (molecular function, GO:0005524)
- GE16425: enables, ISS
- awd: enables, ISS

ATP hydrolysis activity (molecular function, GO:0016887)
- okr: enables, ISS

D-amino acid transmembrane transporter activity (molecular function, GO:0042943)
- NAAT1: enables, ISS

DNA binding (molecular function, GO:0003677)
- His4: enables, ISS PMID:11922104; enables, ISS
- kay: enables, ISS
- osa: enables, ISS

DNA helicase activity (molecular function, GO:0003678)
- GE16425: enables, ISS

DNA-binding transcription factor activity (molecular function, GO:0003700)
- foxo: enables, ISS

GPI anchor binding (molecular function, GO:0034235)
- qvr: enables, ISS

GTPase activity (molecular function, GO:0003924)
- Ras85D: enables, ISS
- mEFG1: enables, ISS
- mRRF2: enables, ISS

L-tryptophan 2,3-dioxygenase activity (molecular function, GO:0004833)
- v: enables, ISS

N4-(beta-N-acetylglucosaminyl)-L-asparaginase activity (molecular function, GO:0003948)
- GE19290: enables, ISS

Wnt-protein binding (molecular function, GO:0017147)
- wls: enables, ISS

alpha-amylase activity (molecular function, GO:0004556)
- Amy-p (Alpha-amylase A): enables, ISS
- Amyrel (Alpha-amylase-related protein): enables, ISS
- Amy-d (Alpha-amylase B): enables, ISS

amino acid:sodium symporter activity (molecular function, GO:0005283)
- NAAT1: enables, ISS

calcium ion binding (molecular function, GO:0005509)
- Tctp: enables, ISS

carboxylic ester hydrolase activity (molecular function, GO:0052689)
- sws: enables, ISS

cell adhesion molecule binding (molecular function, GO:0050839)
- otk: enables, ISS

cholesterol-protein transferase activity (molecular function, GO:0140853)
- hh: enables, ISS

chromatin binding (molecular function, GO:0003682)
- caly: enables, ISS

chromatin insulator sequence binding (molecular function, GO:0043035)
- e(y)2: enables, ISS

cysteine-type deubiquitinase activity (molecular function, GO:0004843)
- Usp36: enables, ISS
- caly: enables, ISS

cytochrome-c oxidase activity (molecular function, GO:0004129)
- mt:CoIII: enables, ISS
- mt:CoII: enables, ISS
- mt:CoI: enables, ISS

dynein complex binding (molecular function, GO:0070840)
- dtr: enables, ISS

endopeptidase activity (molecular function, GO:0004175)
- hh: enables, ISS

glucose-6-phosphate dehydrogenase activity (molecular function, GO:0004345)
- Zw: enables, ISS

glutamate-gated receptor activity (molecular function, GO:0004970)
- Nmdar1: enables, ISS

heme binding (molecular function, GO:0020037)
- v: enables, ISS

heparin binding (molecular function, GO:0008201)
- iHog: enables, ISS

histone H3K36 demethylase activity (molecular function, GO:0051864)
- GE16340: enables, ISS

histone H3K4me/H3K4me2/H3K4me3 demethylase activity (molecular function, GO:0034647)
- GE16340: enables, ISS

histone H3R17 methyltransferase activity (molecular function, GO:0035642)
- Art4: enables, ISS

histone H3R2 methyltransferase activity (molecular function, GO:0070611)
- Art4: enables, ISS

histone H3R26 methyltransferase activity (molecular function, GO:0140903)
- Art4: enables, ISS

imaginal disc growth factor receptor binding (molecular function, GO:0008084)
- Idgf1: enables, ISS
- Idgf3: enables, ISS

insulin receptor binding (molecular function, GO:0005158)
- chico: enables, ISS

insulin-like growth factor receptor binding (molecular function, GO:0005159)
- chico: enables, ISS

iron ion binding (molecular function, GO:0005506)
- GE16340: enables, ISS

iron-sulfur cluster binding (molecular function, GO:0051536)
- Nubp1: enables, ISS

kinase activity (molecular function, GO:0016301)
- awd: enables, ISS

magnesium ion binding (molecular function, GO:0000287)
- awd: enables, ISS

methylthioribulose 1-phosphate dehydratase activity (molecular function, GO:0046570)
- GE17104 (Probable methylthioribulose-1-phosphate dehydratase): enables, ISS

microtubule binding (molecular function, GO:0008017)
- hook: enables, ISS
- Jupiter: enables, ISS
- spas: enables, ISS

microtubule severing ATPase activity (molecular function, GO:0008568)
- spas: enables, ISS

molecular_function (molecular function, GO:0003674)
- RpL17: enables, ND
- GE15286: enables, ND
- GE18198: enables, ND
- cue: enables, ND
- cbx: enables, ND
- GE15417: enables, ND
- WDY: enables, ND
- GE17491: enables, ND
- RpS14a: enables, ND
- GE14456: enables, ND
- GE24201: enables, ND
- CecC (Cecropin-C): enables, ND
- RpS11: enables, ND
- clu: enables, ND
- GE13821: enables, ND
- RpL38: enables, ND
- GE13669: enables, ND
- GE17493: enables, ND

molybdenum cofactor sulfurtransferase activity (molecular function, GO:0008265)
- mal: enables, ISS

molybdopterin synthase activity (molecular function, GO:0030366)
- Mocs2B: contributes to, ISS

molybdopterin-synthase sulfurtransferase activity (molecular function, GO:0061604)
- Uba4: enables, ISS

neutral L-amino acid transmembrane transporter activity (molecular function, GO:0015175)
- NAAT1: enables, ISS

nucleoside diphosphate kinase activity (molecular function, GO:0004550)
- awd: enables, ISS

phosphatidylcholine lysophospholipase A1 activity (molecular function, GO:0004622)
- sws: enables, ISS

protein homodimerization activity (molecular function, GO:0042803)
- iHog: enables, ISS

protein kinase activity (molecular function, GO:0004672)
- otk: enables, ISS

protein serine kinase activity (molecular function, GO:0106310)
- GE16371 (Serine/threonine-protein kinase GE16371): enables, ISS

protein serine/threonine kinase activity (molecular function, GO:0004674)
- GE16371: enables, ISS

protein serine/threonine phosphatase activity (molecular function, GO:0004722)
- fig (Protein phosphatase PTC7 homolog fig): enables, ISS

protein-arginine omega-N asymmetric methyltransferase activity (molecular function, GO:0035242)
- Art4: enables, ISS

protein-arginine omega-N monomethyltransferase activity (molecular function, GO:0035241)
- Art4: enables, ISS

protein-arginine omega-N symmetric methyltransferase activity (molecular function, GO:0035243)
- Art7 (Protein arginine N-methyltransferase 7): enables, ISS

protein-containing complex binding (molecular function, GO:0044877)
- His2B (Histone H2B): enables, ISS (has input NuA4 histone acetyltransferase complex)

ribosome binding (molecular function, GO:0043022)
- RpS21: enables, ISS

signaling receptor activity (molecular function, GO:0038023)
- otk: enables, ISS

single-stranded DNA binding (molecular function, GO:0003697)
- Dyak\GE10270: enables, ISS

structural constituent of cytoskeleton (molecular function, GO:0005200)
- Jupiter: enables, ISS

structural constituent of vitelline membrane (molecular function, GO:0008316)
- Vm32E: enables, ISS

tRNA binding (molecular function, GO:0000049)
- GE22576: enables, ISS

telomeric repeat DNA binding (molecular function, GO:0042162)
- cav: enables, ISS

transcription cis-regulatory region binding (molecular function, GO:0000976)
- mael: enables, ISS

transcription coregulator activity (molecular function, GO:0003712)
- lilli: enables, ISS

translation elongation factor activity (molecular function, GO:0003746)
- mEFG1: enables, ISS

translation initiation factor activity (molecular function, GO:0003743)
- eIF3b: enables, ISS
- eIF3a: enables, ISS
- eIF3d2: enables, ISS
- eIF3d1: enables, ISS

translation repressor activity (molecular function, GO:0030371)
- smg: enables, ISS

trehalose transmembrane transporter activity (molecular function, GO:0015574)
- Tret1: enables, ISS

triose-phosphate isomerase activity (molecular function, GO:0004807)
- Tpi: enables, ISS

zinc ion binding (molecular function, GO:0008270)
- GE17104: enables, ISS
